Set: Embryoid_body
Species: Homo sapiens
Database: Enrichr library Jensen TISSUES
Set type: genes or proteins expressed in a tissue or cell type
Resource: http://tissues.jensenlab.org/

Genes (55):
AFP, HOXB4, TNNT2, CDH5, FGF2, NKX2-5, KLF4, CD2AP, GATA6, NANOG, WNT3A, TBX5, FOXA2, LIF, MIXL1, BMP4, KIT, RUNX1, DAZL, BMP2, GATA4, MEF2C, PTPRC, DPPA3, LIN28A,
ISL1, NAT9, HES3, STRA8, EVX1-AS, SHH, SOX17, TBX3, NOG, PAX6, LAMC1, GATA2, VEGFA, MYH6, TEKT1, FGF5, MEF2A, TCF12, MYF5, ETV2, POU5F1, GDF9, TRIM36, SOX2, SOX1,
CD34, NES, DPPA5, FUT4, KDR
